Organism: Homo sapiens
Source: miEAA, NPInter mature

microRNAs (1):
hsa-miR-106a-3p

microRNA set: RP11-247A12.1
